HP_PERIAURICULAR_SKIN_PITS
Homo sapiens, MSigDB 2026.2.Hs, Human Phenotype Ontology

Periauricular skin pits. Benign congenital lesions of the periauricular soft tissue consisting of a blind-ending narrow tube or pit. [https://orcid.org/0009-0006-4530-3154]

Exact source: HP:0100277

Members (72):
ANK1 AUTS2 B3GLCT BRPF1 CITED2 CPLX1 CRELD1 CTBP1 DICER1 EDN1 EDNRA EIF2AK3 EYA1 FBXO11 FGFR2 FGFRL1 FLNA FLT4 FRYL GATA4 GATA5 GATA6 GDF1 GJA5 GNAI3
GPC3 GSC H4C9 HK1 HNRNPK HYAL2 JAG1 KAT6A KCNJ2 KDM6A KDR KMT2D LETM1 LRP1 MED12 MED16 MID1 MITF NELFA NKX2-5 NKX2-6 NPHP3 NSD2 PAX1 PIGG
PLCB4 POLR1D PPP1CB PPP2R3C RAB23 RERE SALL1 SEPHS1 SETD5 SIX1 SIX5 SPECC1L STAG2 SYK TBX1 TFAP2A TRPM3 UBE2A WBP11 XYLT2 ZFPM2 ZNF462
